Transcription factor: MESP2 (mesoderm posterior bHLH transcription factor 2)
Species: Homo sapiens
Database: ChEA3 tissue library, all tissues
Content: genes co-expressed with the factor in samples of this tissue

Co-expressed genes (300):
CACNA1F, IQCF3, AC093642.5, ATXN2, TSC22D2, KRIT1, CYP46A1, ARMH1, CTD-2540L5.9, PRR11, RP11-123C5.5, RP11-463D19.2, DCLK3, RPS4XP5, HERC2P4, RP11-552O4.2, RP11-586E1.1, TRBJ1-6, TGFB3, RP11-34P1.4, RP11-574M7.1, RP11-91P24.1, RAD51L3-RFFL, RP11-504P24.3, MESTP1,
KRT8P21, SPMIP3, BANF1P2, RP1-95L4.3, HNRNPCP1, CCDC102B, IFNL3P1, RP11-927P21.7, TRAJ27, ARSF, TRAV26-1, FMO9P, COL6A4P2, RP3-455J7.3, AC007563.4, PDE10A, ANKRD36B, ADH5P2, IFNL1, TRAPPC3L, TPM3P6, RP11-749H20.3, OSTF1P1, LINC00933, RP11-72B4.2,
RP11-673D15.8, RP11-47G11.2, ADAM32, RP11-30B1.1, METTL15, CCDC42, TMA16P1, DAZAP2P1, BIN2P2, ATP8B3, CENPI, CTC-281F24.3, RP11-64D22.1, WFDC11, RP1-190J20.2, TAS2R43, CPN2, AC126365.1, RP11-624D20.1, TRAJ28, RP1-224A6.8, FRG1HP, PHTF1, FAM187B2P, HTN1,
PRSS57, AC006483.5, TFPT, CTAGE7P, CDC37L1, OR10V3P, RBKS, CDK13, DUSP11, GPS2, C1QTNF4, TET2, RPS26P35, RP11-87C12.2, SZT2, SLC14A2, RP1-152L7.9, RP11-118D22.3, ASB4, MYO3A, ABC7-42404400C24.1, RP11-152F13.10, RNASEL, PRTN3, SIGLEC22P,
NUCKS1P1, RP1-217P22.2, STAG3L3, RP11-81A22.5, FBXO15, OR11A1, LYRM9, MTCO2P19, DUTP1, LRRIQ4, NAGS, EPPIN, TMA16P2, ZNF99, ABO, NPFFR1, ZFP37, DMRT1, SPINK2, HENMT1, TERF1P3, AC092066.6, LRRC49, LLNLR-285B5.1, ATP10B,
TMCO5A, ZNF382, SPDYE8, C1QBPP2, ANKRD13C-DT, OR9N1P, OGFOD2, LDHAL6CP, ZNF385C, KCNE4, RP4-673D20.3, GPR137C, NDUFAF6, EFCAB6, RP11-399N22.3, RP11-495P10.10, HMGN2P46, RNPC3, ODF2L, RP11-533K9.3, KRT8P48, CEP192, ZNF418, RP11-455G16.1, LRMDA,
RP11-346I3.2, C8orf76, NUDT9, TNK1, RP11-60C6.5, GUSBP3, OSTF1, GPLD1, STAG3L1, RP11-555H23.1, CCDC169, ZNF14, GGTLC1, SF3B5, FAM47E, SNX15, DOCK8-AS1, PRELID3A, NME7, PCDHA8, BSND, RGSL1, SPDYE9, PPP3R2, AQR,
CTD-2325K12.1, ASB18, RNF212B, CHRNB3, CZIB, RP11-483G21.3, GTF2IP7, RP1-76C18.1, SPP2, PLIN5, TAGLN2P1, MKRN5P, GZMOP, KRT18P62, IFT81, WASHC3, FCRL4, SLC39A3, FOXD4L3, ASXL3, PCDHGA8, ACTR6, CLLU1, CH17-53B9.2, YES1P1,
RPL23AP66, HNRNPH1P1, RPL21P10, AOX3P, ZNF774, CNTD1, CTD-2554C21.2, TRPV5, SUGT1P3, AC013470.8, AC004945.1, PATL2, RP11-77H9.1, RP11-56B16.1, NPW, ROBO2, DIRC3, RP11-9L18.2, NDUFB4P2, ZNF37BP, AC016712.1, GRAMD4P3, CCDC171, SLC30A2, MCRIP2P1,
KLRB1, AP000619.5, AC055733.1, AKTIP, C1DP1, YWHAQP5, DBR1, RP11-134G8.6, ELL2P1, COQ4, AL355480.3, MCEE, ABHD17AP4, CPM, PEX16, PDZPH1P, IAH1, NUDT1, TRIM45, RP11-567M21.3, CHCHD5, CTD-2126E3.5, XXBAC-B562F10.12, FXN, AC243945.1,
KCNA7, CPNE3, CEP43, RPS3AP26, KIRREL2, RP4-635E18.9, SPDYE11, RPL23AP25, SERBP1P3, TBCB, MACROD2, OR6M1, CD200R1, SNTG1, SPACA3, ERGIC2, RP11-568K15.1, CTD-2206N4.4, TRGV4, IGFALS, POLR2G, CD27, AC006116.22, ANKRD16, RP11-326E7.1,
GPAA1P2, SCART1, AP003068.18, ANAPC1P1, ZNF233, HCG9P5, AOX2P, HCG4P7, TRIML2, POLN, SPIDR, CCDC38, RP11-646I6.3, TMEM160, TNFSF4, ZNF454, GLIPR1L2, CDCA7, STPG1, TREX1, ABRAXAS1, TTC21B, C10orf67, RP11-173A8.2, AC007163.1
